GO term: plasma lipoprotein particle oxidation
Species: Homo sapiens
Database: Gene Ontology annotations
Description: The modification of a lipid or protein within a plasma lipoprotein particle by oxidation of the lipid or one or more amino acids.
Identifier: GO:0034441
Parent terms: is a plasma lipoprotein particle remodeling
Aspect: biological process
Evidence codes: IDA direct assay

Genes annotated directly (1):
- PLA2G7 (phospholipase A2 group VII): involved in, IDA (part of low-density lipoprotein particle remodeling) PMID:8624782
